Organism: Homo sapiens
Source: Enrichr library Enrichr Submissions TF-Gene Coocurrence
Set type: genes that most often occur with a transcription factor in gene lists submitted by users
Resource: http://amp.pharm.mssm.edu/Enrichr

Genes (299):
ABHD2 ACTB ACTN1 ADNP AFF1 AFF4 AGO2 AHCTF1 AHNAK AKAP13 ANKRD11 ANXA2 APP ARID1A ARID1B ARID5B ATP2A2 ATP2B1 ATXN1 AURKB BACH1 BAZ1A BAZ2A BCL6 BCLAF1
BHLHE40 BPTF BTG1 BTG2 CANX CBL CBX5 CCDC6 CCND1 CCND2 CD44 CDK13 CDK6 CDKN1A CEBPB CELF2 CELSR1 CHD1 CHD4 CHD6 CHD7 CHD9 CITED2 CLIC4 CLTC
CNOT6 CPEB4 CREB1 CREBBP CSNK1A1 CTDSP2 CTNNA1 CUL3 CUX1 DDIT4 DDR2 DDX17 DDX21 DDX3X DHX15 DICER1 DLC1 DNMT3A DNPEP DPYSL2 DUSP1 DUSP6 DYNC1H1 DYRK1A EFNA2
EGR1 EIF5 ENO1 EP300 EPRS1 ERBIN ESYT2 ETS1 ETS2 ETV6 EZH2 FANCA FASN FEM1C FLNB FNDC3B FOS FOSL2 FOXK1 FOXN3 FOXO3 FOXP1 FRYL GATAD2A GATAD2B
GPI GSE1 GSK3B GTPBP4 HDAC2 HDAC4 HECA HECTD1 HELZ HHAT HIF1A HIPK2 HIPK3 HMGA1 HNRNPC HNRNPU HOOK1 HOOK2 HOOK3 HSP90AA1 HSPA5 HSPA8 IGF1R IGF2R IQGAP1
IRF2BP2 IRS2 ITM2C IVNS1ABP JARID2 JMJD1C JUN JUNB JUND KAT6A KDM1A KDM5B KDM6B KIF1B KLF10 KLF3 KLF4 KLF6 KMT2A KMT2C KPNA2 KPNB1 LAMC1 LARP1 LASP1
LBR LCOR LDLR LMNA LMNB1 LPP LRIG1 LRRFIP1 MAN2A1 MAP3K1 MAPK1 MAPK14 MAPK6 MAX MBNL1 MCL1 MDM2 MED13 MED13L MEF2A MELTF MKI67 MLF2 MRPS12 MRPS7
MRTFA MYC MYH9 MYO10 NCOA1 NCOA2 NCOA3 NCOR1 NCOR2 NDRG1 NEDD4L NFAT5 NFIA NFIB NFIC NFKB1 NIPBL NOTCH1 NOTCH2 NR3C1 NRIP1 NUCKS1 NUFIP2 NUP153 PABPC1
PBRM1 PDPK1 PDS5A PFKFB3 PHLDA1 PICALM PIGU PIK3R1 PIM1 PITRM1 PKM PKN1 PLEC POLR1B POLR1G PPP1CB PPP1R12A PRG2 PRKCSH PRNP PRRC2C PTBP3 PTEN PTPN12 PTPRJ
PUM2 PXDN RBFOX2 RBPJ RREB1 RRM2 RTN4 RUNX1 SFPQ SGK1 SH3PXD2A SIN3A SIRT1 SLC2A1 SLC38A1 SLC38A2 SLC6A6 SLC7A5 SMAD3 SMARCA2 SMARCA4 SMARCC1 SP1 SP3 SPEN
SPRED2 SPTBN1 SRCAP STAT1 STAT3 TAB2 TAGLN2 TAOK1 TBL1XR1 TCF12 TCF7L2 TEAD1 TET2 TET3 TFRC TGFBR2 THBS1 TLE3 TMPO TNPO1 TNRC6B TNS3 TOP1 TOP2A TRAF3
TRIB1 TRIO TRIP12 TXNIP UBR5 UBTF VCL VEGFA VIM WAPL WEE1 WNK1 WSB1 XPO1 YWHAZ YY1 ZBTB7A ZEB2 ZFHX3 ZFP36L1 ZFP36L2 ZMIZ1 ZMYND8 ZSWIM6

Set: RCOR1
